GO term: microfibril
Species: Sus scrofa
Database: Gene Ontology annotations
Description: Extracellular matrix components occurring independently or along with elastin. Thought to have force-bearing functions in tendon. In addition to fibrillins, microfibrils may contain microfibrillar-Associated Proteins (MFAPs): MFAP1, MFAP2 (also known as MAGP-1), MFAP3, MFAP4, and MFAP5 (also known as MAGP-2).
Identifier: GO:0001527
Synonyms: extended fibrils
Parent terms: is a supramolecular fiber; part of elastic fiber
Aspect: cellular component
Evidence codes: IBA biological aspect of ancestor; IEA electronic annotation

Genes annotated directly (2):
- MFAP2 (microfibril associated protein 2): is active in, IBA
- MFAP5 (microfibril associated protein 5): is active in, IBA

Genes annotated directly: located in, IEA (15):
LAMA1 LTBP1 TGFBI FBN1 LTBP3 FBN3 LTBP2 THSD4 HSPG2 FBN2 MFAP1 FBLN2 EMILIN2 COL6A1 COL16A1
